Disease: Prader-Willi syndrome
Species: Drosophila melanogaster
Database: Alliance of Genome Resources disease annotations
Description: A chromosomal disease that is characterized by weak muscle tone, feeding difficulties, poor growth, and delayed development. Beginning in childhood, affected individuals develop an insatiable appetite, which leads to chronic overeating and obesity.
Identifier: DOID:11983
Synonyms: Labhart Willi Prader Fanconi syndrome; Labhart Willi Syndrome; Prader Labhart Willi Syndrome; PWS; Royer's Syndrome; Royers Syndrome
Parent terms: is a chromosomal disease; is a intellectual disability; is a syndrome; is a Multiple Abnormalities; is a obesity
Child terms with annotated genes: Schaaf-Yang syndrome (2)
Evidence codes: IEA electronic annotation

Associated genes (3):
- 5-HT2B (5-hydroxytryptamine (serotonin) receptor 2B): implicated via orthology, IEA based on Htr2c (Mmu)
- MAGE (MAGE): implicated via orthology, IEA based on Magel2 (Mmu), NDN (Hsa), Ndn (Mmu)
- SmB (Small ribonucleoprotein particle protein SmB): implicated via orthology, IEA based on Snrpn (Mmu); IEA based on SNRPN (Hsa)

Further genes annotated to more specific terms (1):
- Cyfip (Cytoplasmic FMR1 interacting protein)
